Organism: Homo sapiens
Source: Rat Genome Database disease ontology annotations
Evidence codes: IAGP association of genotype and phenotype

Genes annotated directly (1):
- FIBP (FGF1 intracellular binding protein): IAGP from ClinVar; IAGP from OMIM; IAGP from ClinVar PMID:25741868; 1 more

Disease: THAUVIN-ROBINET-FAIVRE SYNDROME
An autosomal recessive disorder characterized by generalized overgrowth, mainly of height, and mildly delayed psychomotor development with mild or severe learning difficulties. (OMIM)
Identifier: DOID:9007012
Synonyms: tall stature-intellectual disability-renal anomalies syndrome; TROFAS
Parent terms: is a intellectual disability; is a syndrome; is a Macrocephaly; is a Gigantism; is a Growth Disorders; is a Psychomotor Disorders
